Organism: Saccharomyces cerevisiae S288C
Source: Alliance of Genome Resources disease annotations
Evidence codes: IEA electronic annotation

Associated genes (1):
- GDI1 (Gdi1p): implicated via orthology, IEA based on GDI1 (Hsa)

Disease: non-syndromic X-linked intellectual disability 41
A non-syndromic X-linked intellectual disability characterized by mild to moderate intellectual disability that has material basis in heterozygous mutation in the GDI1 gene on chromosome Xq28.
Identifier: DOID:0112058
Synonyms: INTELLECTUAL DISABILITY, X-LINKED 41; MRX41; MRX48; XLID41; X-linked intellectual developmental disorder 41; X-linked mental retardation 41
Parent terms: is a non-syndromic X-linked intellectual disability; is a X-linked dominant disease
